Organism: Homo sapiens
Source: Harmonizome dataset JASPAR Predicted Human Transcription Factor Targets 2025
Set type: transcription factor
Association: target gene-transcription factor associations predicted using known transcription factor binding site motifs
Measurement: association by computational motif search

Genes (2500):
CSF2RA, TMEM204, CNKSR2, H4C15, MXRA8, TFDP1, SPEF1, PRR20E, ZNF835, TFDP3, TPSAB1, GYG2, ZNF547, CFAP100, SLC22A12, LCN10, DDX18, COMMD10, UGT2B17, TEX28, TKTL1, UBE3C, FOXN1, KCNJ12, OR9A4,
PRKAG3, MAP2K5-DT, ZKSCAN3, FREM1, NSFL1C, CTF1, PLCH2, FAM25G, MX1, MARCO, TBC1D3G, WFDC1, PALD1, RNASE11, DUS3L, WRNIP1, H2BC4, WFDC5, BPIFB2, ZBED1, CLDN19, GUCA1ANB-GUCA1A, MSANTD3, MRAP2, SNAPC3,
DMTF1, H2AC11, DUT-AS1, MYO1A, ERC2, PPP1R1B, TRIM74, OR4C6, LGALS9C, SUPT20HL1, DPEP1, BLACAT1, IL34, MGAM, TRIM50, FKBP6, RPS8, DLGAP3, TBC1D3I, SH3TC1, ADAMTS10, GRN, PCLO, YIPF4, SLC37A1,
FAM20C, ZNF543, LOC102724652, SGCB, NRM, IP6K3, FAM246B, AMZ1, SCARA5, RRAD, NHLH2, WDFY2, IL24, RNASE12, CPB2, PLD6, ARHGAP28, ST20-MTHFS, KBTBD6, DLX4, SREK1, QRFP, DFFA, TRAPPC5, SLCO1B1,
BMP2, SERPINA2, SLC35G1, NOBOX, COG3, NPIPB11, MYCBP2, UGT3A1, PTGER1, CTNNA2, LGALS3, INPP5D, HNRNPA3, GCC2, MAGOHB, TDRD6, ZNF561, VN1R2, FITM2, NME9, EPG5, TARP, TOMM22, VSIG8, ADGRL4,
PPARGC1B, BMERB1, AXL, TGFBRAP1, TMEM37, KCTD11, ARMCX5-GPRASP2, NPFF, LPA, IL4, ZNF24, RNASE3, ACSL5, SLC51B, NOL6, SCN11A, WDR48, PSMD1, SLC22A1, ARK2C, ITIH4, CCDC60, MMP8, ITM2A, RASL12,
KBTBD13, RNASE7, TBC1D3K, CCDC150, ANKEF1, BFSP2, CTDP1, TXNL4A, SFXN1, LCE1B, ACP3, KRT85, TRAPPC13, SHLD3, OR4F17, HABP2, MROH9, UVSSA, IL36RN, TMEM51, GIMAP6, BTBD9, LAMB4, FAM110D, H2AB2,
PRAM1, ZNF566, BTNL8, LGI3, MUC7, SLC46A1, TVP23C-CDRT4, FSHB, SPOCD1, HEPACAM, OR2L3, POTEI, RFX3, RPRD2, SPINT4, ZBP1, LCE3C, ANKRD37, DMAP1, DLK2, HBB, ISG20, PRICKLE2, PCSK2, H2AC4,
ZNF587, UNC13D, HOXB1, COL5A3, SIGLEC14, SIGLEC5, TPGS1, CELA3A, ALDH3B1, ARHGAP45, RDH12, BTBD6, CDC14A, TCEAL5, SUFU, DNAH17, NOTO, GRAP, CCDC17, ANKRD49, MRPL14, H2AC19, PANK1, FEM1C, APELA,
LHFPL1, NGFR, ZNF45, ANKRD7, GOSR2, TBCA, INSC, ARL11, PPP1R3C, ZNF469, TCEAL1, TMEM52B, NFIX, TRHDE, LAMTOR1, KIF5C, PROCR, PLEKHO2, PPDPFL, C2CD4A, POC1A, RAB11FIP3, UCMA, DNAJC6, GDNF,
NUAK1, OR5M11, MAGEB5, VIL1, ZBTB40, UBR1, MYO9B, HAUS8, CNFN, AAK1, PLK2, ABI3BP, GPHRA, COL5A2, RTP4, DDX56, OR8J1, LMBR1, PRRT4, SULF1, GTPBP8, OR4C13, TXNDC8, PPP1CC, OR1J4,
NCF2, DAAM1, SFTPC, RLIG1, FAM90A13, SLC25A6, LY9, MAN1C1, TXK, TAS2R9, FOXD4, TFF3, CD320, PHGR1, PINX1, FXR1, RNF123, HDAC1, EPAS1, AQP11, MSRB3, AGXT, PLCXD1, SPDYE2B, SPDYE1,
SPDYE2, CGREF1, SGK1, ENPP6, H1-4, POLK, LIPN, MOGAT1, PEX39, MYSM1, H2AC20, KRTAP10-8, APLP1, PADI6, SNCAIP, CHAMP1, SOCS4, OR2AK2, IARS1, FBXO41, MTX2, UCHL3, COMMD6, LCE3B, GALP,
NOP14, SOS1, LCE1C, LGALS9, IGF2, SPINK7, MYO15A, PHF8, LILRA2, GNL2, FAM240B, KISS1, BRF2, LRRC2, TEX101, ARGFX, KLRF1, OR2L2, DHRSX, TTR, MECP2, SPECC1L, CRELD2, DYNLRB1, FUT8,
MOV10L1, PRR23D2, SLC25A15, OR5AR1, ZNF160, OR12D3, KRTAP19-5, CDIP1, PLCB1, RXRG, PIF1, RPL39L, SPINK14, CDH19, HERC2, CD81, PPP1R36, CAMKK1, BIK, JADE2, FN3K, LRIT1, CST11, UBE2C, EME2,
COPS4, DESI2, KLHL9, RBSN, OR6C4, MAMDC4, DPPA5, NPB, FXYD2, CDC37L1, SMIM29, POTEH, GALNTL6, KIR3DL1, IGSF8, P2RY8, SAA2, NT5C1B-RDH14, GMCL1, GPR87, EDA2R, ZNF41, FUT6, DENND1A, CLASP1,
STPG4, GCDH, GRM1, LLGL1, MRAS, MYH7, FAR1, RNF224, SPMIP8, OR10X1, ST6GALNAC2, HSPA12B, GJD3, ETV3L, ARHGDIB, TRIQK, KDR, WDFY4, FAHD2A, STATH, TSLP, EPB41L1, ZNF575, KLRC1, CRH,
AP2A1, ANAPC4, NECTIN4, COQ10A, TSPAN1, OPN1LW, AOC1, LGSN, ZNF701, SGCG, LENG9, LCN1, PCDHA2, ZNF589, ACP7, GTF2F2, CAMKMT, PREPL, SCAP, TSLIG3B, CEACAM19, TBC1D3, TBC1D3B, ZDHHC9, MEPE,
CMC4, PAX5, GTF3A, SEPTIN8, SEPHS2, GANC, ESD, SEMA4B, TAS2R8, MYOM2, EEF1A1, ZNF718, IFNA21, TRIM17, RPS27L, AKNA, CTSA, CHRNB1, TMPRSS11A, GPR160, SLC22A9, DPYSL3, APAF1, IKBIP, TBC1D23,
UTP14C, ATRIP, LMF2, CLCNKB, VCPKMT, ZFYVE28, RABL2A, BBC3, TNFAIP3, CSNK2A3, MUC17, KSR1, NAGK, FCHO2, TRIM64B, SDF4, VIPR1, TAS2R7, SERINC2, AFF2, USP48, H3C7, PPP1R7, CD101, FAM240C,
OR2F1, MYBPC1, TTPAL, NRN1, IL2RA, FAM246C, RTP1, MED24, FAM177B, TEKT5, LHFPL7, CIB3, CYP1A2, ZSCAN16, NEU3, CTSD, ADGRG4, TRAPPC6A, FAM24A, HOMEZ, ZNF670, RNASEK, ZNG1F, CCDC117, PTTG2,
OPN3, EIF2B5, PPP1R15A, OLFM2, DRGX, FTSJ1, SERPINB5, CCDC34, PSG6, GABRB1, GABRA4, PQBP1, FGGY, DPP6, NPIPB12, RGS14, OR5P3, CLK3, CCDC190, CNIH4, ANKRD65, ATP11B, SACM1L, DYNC1I2, FANCI,
JAKMIP2, TASOR2, SNX31, EIF2S1, IRF7, TSPAN18, ABCA13, UXT, AP2A2, CLCA4, UBXN10, USO1, DNAJC5G, WDR3, IFT43, TRIM32, TMEM117, CNTNAP3, SLC17A4, UQCRHL, CSTA, RSPH1, LPCAT3, CLUL1, HEMK2,
ZNF12, DUSP14, RPS27A, ZNF678, CLEC1B, KRT39, MCHR1, IFI44, COPE, AQP12A, MCMDC2, CCDC180, FBXL15, KRTAP5-1, H2BC14, DDX52, PRPF6, GALM, MICAL2, OR2W1, MAP3K7CL, RPL34, TMEM260, PATE2, IRF6,
DPH1, TOR4A, KCNH8, YIF1B, SPICP3, CORT, FHL5, SCN7A, SLC35D2, GNAI1, CNGA3, DTYMK, PCMTD2, ECM1, MYL3, ADAT2, ELF4, STOML2, SPDYA, PLB1, KRT4, GFM1, IL36G, ARL5C, NAXD,
SON, CRYGA, CSRNP2, TRIM10, DSG1, KCNMB1, TSPO2, TAS2R1, TBC1D3L, H2AB1, TOX4, IGFL2, PLXNB3, FAM186B, LNCOG, SPDYE14, LYPD6, MAPK11, FHL2, CLIP4, BLOC1S2, ATP5PB, RPS13, BLNK, SPAG11B,
CNBP, GGT6, OR51Q1, NANOGNB, GRM5, ATP10B, PRNP, RAMP3, TAS2R30, LCE6A, SH2D6, MZB1, CYP2A6, MOCS2, AP2S1, HNRNPUL1, FANCD2, CYBB, USP20, OR5M8, SLC39A13-AS1, TRIM48, TRAPPC2L, OR5B3, MYL10,
NEDD9, C1QC, ZNF136, DEAF1, CCZ1B, IQCF5, B3GALNT2, AKR7A3, AKR7L, ZMAT5, EPHX4, TIPE2, TNFAIP8L2-SCNM1, BAX, ITGAD, FBXL19, PGAM4, KCTD14, DQX1, PLA2G2A, ACSL6, DDOST, CES3, TNFSF13B, NRSN1,
FBF1, MOB2, APBB3, SLC35A4, SPAG16, PRR14, CAPN12, SLC16A5, OR2AJ1, DGKH, CTIF, AGAP2, CYP39A1, GPR15LG, FMO4, FRZB, RFX6, IGSF11, TEX55, SLC22A14, MOCS1, SCPEP1, SLC38A4, ADAR, TFAP2A,
PLEKHM2, RBL1, ZDHHC23, GEN1, PVR, TRIM64, RNF138, TIMM17B, IL33R, IL18R1, UBALD1, TRIM14, TMEM128, CAMK2B, MRPL24, FAM117B, SLCO4A1, KRT40, PSTPIP1, DPF2, PRPS1L1, ACP2, S100A7A, KIT, TLE4,
CYP4F11, YY1, OR2S2, NDN, LGMN, FBXW12, CDK2, PUM1, COL6A5, CFH, CASC3, KIRREL2, PCDH17, SGO2, RAMP2, NUDT21, S100A7, CEACAM21, ZNF669, PTBP2, LILRA4, RTL9, LHFPL5, NLRP9, TYRO3,
IQCJ-SCHIP1, COL13A1, SLAMF8, TMEM69, GPBP1L1, UNC5B, OR13C4, CHRD, RPL8, KY, DSN1, RHNO1, PDCL3, OR52D1, SERPINA6, RPS4Y2, PARP8, TMC7, FANCL, ZIM3, FOXD4L6, SAP30, GPR33, TUBE1, TMEM52,
TUSC2, PINLYP, CREBL2, GBE1, ZSCAN21, IKZF1, OXA1L, BPI, PEMT, ZXDB, RETREG1, SLMAP, ELP6, DAZAP1, TOMT, SIRT7, CCDC43, LY6E, H4C7, TEX51, OR5K4, CSE1L, TM4SF19, BTLA, IVD,
DCLK3, MTMR4, TIAL1, ARTN, PLEKHA6, HAUS4, WTAP, DNPEP, EGFL7, ARCN1, CAPN3, PI16, EXOC3L4, KIR2DS4, SFT2D2, ZNF638, LCA5, MBD3L2, TRAM1L1, POTEB3, PPP4R4, ANKDD1A, CD300C, TCIRG1, BAAT,
ANO1, ABCG4, ARPP21, SEMA6C, MMP19, ACHE, SLC25A21, MT2A, TMEM123, BPIFA1, TAS2R3, SLC39A11, MAGED1, EFEMP1, BCL11B, PRM3, WSB1, PIGR, MUC2, ABCB6, MTX3, THBS4, SMIM10, SEPTIN14, FAM222A,
TMEM67, VWF, SETD4, CHCHD4, TMEM43, H2BC12L, FANCB, MOSPD2, BRK1, LRRC8C-DT, ANKRD29, PYGO2, CD79A, RDM1, TMEM33, SULT1C4, KIFBP, ATP6V1B2, PEX2, KLF7, EVPLL, UFC1, MYH8, IL1RAP, PTP4A2,
MTFR2, THUMPD2, LETM1, MGME1, MRPL42, ADAT1, PRICKLE1, DDTL, OR10H3, DELE1, SCG2, KRTAP10-11, SLC28A2, H2AZ1, ADRM1, SPANXN1, CHMP4C, CPED1, MRPS6, HMSD, KRT86, KCNK17, OPN1MW3, HIGD2A, RABL2B,
NOP16, FSBP, MORC4, POMZP3, VPS52, RPS18, OR52E2, MZT2B, MAML3, EIF5AL1, SPMIP9, KBTBD7, FAM90A15, FAM90A20, FAM90A5, FAM90A14, FAM90A3, KPNA2, CPSF4, NUDT13, SOD3, TXNL1, WDR7, BLK, FAM90A17,
FAM90A16, FAM90A9, FAM90A8, FAM90A18, GTF2H1, HPS5, RPS3A, FAM187A, PTGS2, FOLR2, SEL1L2, SYT12, LGALS13, DPRX, RNF133, WDHD1, UTS2, RBM34, CAV1, DCAF10, TMEM184A, BPIFA2, GAB4, ATP2C1, SPATA25,
EEF1AKMT4-ECE2, LTA4H, HOOK3, ADAMTSL1, PAGE3, ARHGEF19, OVOL1, SLC22A13, L3MBTL1, ARMCX4, DPP10, MAP2K3, MT4, HMBS, SNX25, ZNF354C, CDH6, SULF2, TMEM14B, JCHAIN, PAQR8, IRAK4, ZNF573, SUPV3L1, RHBDL2,
GSK3A, STAT4, ZNG1E, OR6C65, PAPSS2, IQCJ, HSPA5, ATP1A4, ADIG, EIF4E1B, PDE8B, MS4A3, RAB10, MRPL49, FAU, OR5D13, INF2, OCLN, ARID1B, CXXC5, ZNF146, RCBTB2, CD8A, PLA2G4D, ALG14,
SERPINE1, HLA-DRB5, LITAFD, WNT9B, IQCF2, EPYC, REDIC1, CMSS1, CORO7-PAM16, MC3R, SACK1H, ENAM, OXLD1, UNC13C, DACT2, EYA1, SERPINI1, PDCD10, GPRASP2, MINDY3, ZNF34, PAX4, ASPG, ROCK2, HSPD1,
LEPROTL1, OR1R1, MIA, RPS11, EPPK1, EPS8L1, CCDC8, SNRPA, COX8C, SH3BP5, SWI5, HTN1, GLE1, GNG3, H2BC18, NFIA, CBR3, LMO3, PDLIM5, ANKRD53, DEFB115, DEFB129, UQCRC2, EDNRB, COPS6,
CHRM1, ZNF280C, INSYN2B, RPL11, LILRB2, TERB1, PCDHB8, ARAF, EVA1A, SEMA3C, ARHGEF33, CHEK2, NKD2, PLPPR2, ZNF526, HTATIP2, ST8SIA4, TMEM108, PVRIG, ISG20L2, ADM, KCNJ1, PLA2G12B, SUB1, NUTM2D,
NUTM2B, NUTM2A, SNRNP200, PDGFRL, GRK4, RNPC3, GAR1, HID1, IL1B, SLC6A16, ADAMDEC1, PRAMEF11, TLR4, SPATA19, RAD9A, ADGRE1, FAM13C, NR4A1, FAM90A24, VIM, TSPEAR, CTDSP1, ZNF761, DKC1, MAGEB6B,
CHGB, CAPN10, WFDC12, ACRV1, CRBN, OR52B2, ZDHHC11, SLC47A1, ABCF1, ABHD2, HYAL2, GATD1, RPLP0, MBD5, CA3, BDH2, GCGR, BORCS7, FAM90A23, FAM90A7, FAM90A12, FAM90A11, TMEM115, MAP4K1, ADAM15,
RPS20, IDI2, APBA2, CHRNA1, B3GNT3, MKRN2OS, CD55, STX4, RNASEH1, MAP4K2, AMELX, FGFBP1, PABIR3, TBC1D24, ZDHHC8, DUXA, RHOBTB2, DYTN, PCK1, TBC1D31, KRTAP19-8, OOSP4A, TAC4, ANKH, GLT6D1,
BUB1, ZNF850, WT1, KRT25, MAGEB6, ZSCAN2, TDRD1, COG8, RNF225, CYP1B1, FSD2, LRRC37A3, TMEM14C, FXYD1, PPP1R14C, IGFN1, KLHL4, GGT5, RIMS3, CCL27, SPNS1, MRPL43, ALG1L2, KCNF1, GJA1,
GRAMD4, KIR3DL3, HAVCR1, MBNL1, TMEM47, NDUFA9, AKAP3, XPOT, AIF1, SOSTDC1, SUSD3, TCEAL2, TCOF1, FABP12, ANKRD55, PTH1R, ESS2, ATP2B4, FASN, LILRA6, SLC6A13, OR5AL1, SSMEM1, TMEM125, PTCH2,
VDAC2, XPNPEP1, SYNGAP1, ATP6V1D, TUBG1, STK38L, ZNF83, RAB3A, FAM90A22, FAM227B, XKR3, C1QTNF9B, DNALI1, KCNN4, DMD, HMGB3, SIGLEC9, OR2A7, ITM2B, MTHFSD, SPMIP1, SERPINB11, TSHB, RC3H1, SLAIN1,
H2BC21, RNF17, BPIFA3, SRPK2, BCL2L14, B3GALT5, TMA16, DEFB103A, SLC33A2, STK4, TPRG1, BTNL3, SLC7A8, TCEAL4, S100P, MRPS35, HLCS, SLAMF7, HSD17B4, FAM178B, DEFB104A, POTEM, PLGLB1, TUT7, CMTR2,
DEFB108B, BNIP1, MMP1, COX6B2, SLC35A3, BAG1, ATP5MG, PRAF2, IAPP, GJB5, MARCHF7, SLITRK4, TNPO2, RAB40C, REM1, MEDAG, ADIRF, LSM3, RFXAP, TMEM106A, LMAN2, FAM204A, TEDDM1, SEC14L5, CACFD1,
SARDH, FAM171B, METTL25B, PCMTD1, CYB5A, DSPP, RNF39, AKIP1, DENND2B, PSG4, RFC5, ZFYVE26, CYP11A1, POTEJ, FOXN4, ACMSD, SPDL1, IRAG1, PAFAH1B3, WDR89, HDGF, PACS2, CDPF1, ICAM4, SLC1A4,
TRMT9B, KLHDC3, GPS1, CLDN4, SHLD1, PCGF3, ALG10B, RPL4, SLC5A10, ADO, MBNL2, DCT, IDH3G, HSFY2, URM1, MAS1L, MYH4, HS6ST2, VSTM2B, SLC9C2, RNF144B, GCSAM, ADH1C, P2RY12, HECTD2,
TBC1D3E, GK, ZNF337, NUTM1, NOP10, EMCN, CCDC24, ASXL2, SERINC5, ASCC3, ANKRD42-DT, OR8U1, EDEM1, MAN2A1, LIMS1, CCNY, GPAM, NPIPB3, NPIPB4, HLA-DMB, LIF, CLINT1, LRP5, UQCC4, FRMD6,
FRMD7, FCRLB, SLC46A3, RAB3IP, DUSP13B, OR13C5, OR13C2, FCRLA, LPIN1, OR51V1, ARL14EP, IGHMBP2, MRPL21, CA6, ZNF736, CD6, PSEN2, UFSP2, CFAP96, OR6C74, SMIM39, HMGA2, KCNA2, TBC1D30, OTOP2,
NEURL1, TGM4, ZNF316, ANTXR2, PXDNL, EML4, TSR2, VGLL4, CHST14, VPS50, CR1, DCANP1, LRFN2, COL1A1, ABL1, NR2E3, OR51F1, TMEM168, SRP68, TNFRSF10D, HRCT1, KANSL2, OR2A12, TP53RK, SSC4D,
ITGB7, UBAC1, TRO, ZNF613, FAM89B, SUPT6H, DTX2, ATP5F1B, P2RY10, PFKL, ARRB1, INPP5B, BLOC1S3, PRMT9, RPS19, AKR1C2, STAM, PSMD7, CD200, NPIPB13, SCAF1, TMEM26, ZNF446, IGIP, SPATA12,
ARHGEF5, CIBAR1, LARP4, KIF1A, OLFML2A, EIF2S2, OR5B17, CHMP4B, ITPR1, GSTT2, PCDHB14, CNTNAP3B, ZSCAN26, TEX19, SMPDL3A, SPACA7, CDADC1, RHOT2, HTRA1, DGKB, CCDC82, JRKL, XCR1, OR8B3, ZNF470,
QKI, HSPB2, PHF13, NXPE3, DNAJB7, KPRP, LIG4, ABHD13, TMEM95, SEC23B, VN1R5, DBI, ABLIM2, ABCD1, SSBP1, H2BN1, LCE2D, PPCDC, BNIPL, LONP1, CDC42SE2, SART3, ZC3H7A, ACR, MT1A,
MPO, ZNF407, RFPL4A, CASTOR2, OR10A4, SWAP70, CELA3B, SHBG, RIPK4, RBM41, PTCHD4, NR2C1, TPRX1, AQP3, TKFC, EPS15L1, MAN2B1, ZFHX2, THTPA, KCNIP4, TAS2R39, DHRS7B, CHD9NB, HOGA1, OR4A16,
ABRACL, ZMYND12, F8A1, F8A2, FBLN2, TAF8, CCND3, CABS1, SLC25A52, USH1G, LRRC39, KDF1, GSTZ1, POMT2, ADCY10, NHLH1, GPR174, TPST2, TMC3, WARS2, GBP6, KRTAP11-1, TP63, PRLH, OSR2,
MED12L, NEURL3, PIGT, DMXL1, MORC3, GNG14, PGAP1, MRPL19, RPTOR, TLR3, SFXN5, CAPN2, FADD, FAM135A, OR52B4, TMPRSS4, S100A1, ACTRT1, FMNL2, NAPRT, OR51B2, THSD4, STX16, CDH9, VTA1,
DOC2A, RRAS2, OR7E24, POGK, NDUFS4, CPZ, IL20, OR10G2, ZHX1, TNNT3, HEXA, PROX1, HS3ST3B1, TRPV2, OR7A5, OR7C1, PTBP3, CYP2W1, ZNF239, OR5P2, CDK15, TUBA4A, OR14J1, YKT6, PCDHA13,
FBXO15, SPTLC1, PPIF, KATNAL1, KIF15, CDK8, SOX11, NCKAP5, KRT7, POPDC2, RBBP6, KLHDC7A, OR52K2, TNFAIP1, IFT20, AEBP1, NKX1-2, IFT122, CA4, CSF3, OR2AP1, HYAL4, DEFB124, CCPG1, PIERCE2,
ZCCHC8, TAAR2, CPXM2, TSPAN14, SPEM1, ZDHHC15, LEAP2, CCAR1, SLA2, ADA2, FBXW11, NIT1, PFDN2, TNFSF15, CEP120, TREH, GLDN, GPR88, KRTAP20-4, ZEB2, SLAIN2, CD40LG, SEC14L6, CMC2, ITIH6,
LCE1E, RAB39B, DCP1B, ALOX15, STRADA, USH1C, COL17A1, KLKB1, NMS, FOXS1, HBP1, SLC25A27, GABRB3, CAVIN2, BDKRB2, CBLN2, CBARP, ATAD3B, ANAPC2, SSNA1, TRAF3IP3, BAIAP2L1, SPACA3, RETNLB, CYP27B1,
KXD1, TMEM131L, TRIML1, GPNMB, SPINK5, OR4F15, ARHGEF7, SPTSSA, C1QTNF1, MYH7B, RHBDD2, TP53I13, TOLLIP, CD200R1, HSPBP1, GPX2, SPOCK1, COL16A1, GAD2, NFIB, DCAF8, HSD17B2, OR1C1, CCER1, MDP1,
WNT16, NUMB, DCBLD2, F11R, CCDC196, TNFRSF10A, NRSN2, EGR4, ANK2, GINS3, OVCH2, KRTAP6-1, PIK3CG, EFCAB13, ZNF233, GSTCD, ANKS1A, TAF11, UGT2B11, PLEK2, MRE11, TACR2, OR11A1, TSC1, CUEDC2,
CCHCR1, PLEKHG1, ZNF577, TPI1, SLC7A7, MRPL52, ANAPC13, FSHR, SLC41A3, TOB1, TPTE2, TMEM35B, CTXN2, CD3E, TRPV1, CDT1, ZNF473, NLN, ZNF490, ECHDC1, SECTM1, RPS3, SPRYD7, H2BC12, DMBT1,
RPL21, RPAP1, ZNF649, VWA5A, STAT2, IRGM, FMN2, GDA, FBXO27, LDLRAP1, ITGA9, GTPBP10, DDX59, PIGO, PLAT, OR5D14, EIF3H, UTP23, CHRM3, TMEM225, DNASE2B, SRRM5, UEVLD, MISFA, PGM1,
ELK4, CCDC152, DKK2, ATP5MC1, OTC, RPGR, UMOD, VGLL1, USP17L3, USP17L2, USP17L8, GPR132, COMP, CYLC2, CPLX4, GNB2, XRCC1, TRIM49D2, ZNF211, LCE7A, SRRD, HPS4, MARVELD1, AP2B1, CYP11B2,
SUMO1, RPL36A-HNRNPH2, KLF5, POTEF, ATG16L1, HSP90AB1, ST3GAL5, CARD16, ANKRD22, EXOSC8, RSPH6A, ZC3H18, SPSB4, STK25, HSD17B10, SLC25A34, EFNA2, VN1R1, PCK2, TEX36, MIER1, DNAI4, DCLRE1B, S100A8, PKMYT1,
TMPRSS11E, SELE, FAM9B, GPSM2, ZNF93, PTPRCAP, TGM3, KRTAP2-2, CCNH, ATP6V0B, AGGF1, HPCAL4, SLC25A26, ARL15, CATSPER4, FAM168A, CEP170, SAR1A, REEP1, STARD10, SIGLEC8, TLR10, KCNK2, ZNF222, NDUFA11,
FLII, H3-5, SNX1, CIAO2A, ANGPTL8, B3GNT7, BOLA1, H2AC21, RAB43, GLTP, CHIC2, OSBPL7, NECAB3, AQP10, FGL2, CCDC86, IBSP, LYAR, ZBTB49, AP1S1, PDHX, IRAG2, SMIM26, BRINP1, RRP8,
CHI3L2, TCP11X1, SPINT1, DLC1, NCBP3, HNF1A, PCDHA12, G3BP1, CIMIP3, R3HDML, ZFP91, LPXN, SLC15A5, ASAH2, SMTNL1, PTP4A1, ZBTB38, HNRNPA1, CBX5, ZMYND10, RNF43, DNAJC24, DCDC1, R3HDM1, ZRANB3,
LTO1, MS4A18, KRTAP5-7, SEH1L, MRFAP1L2, GABRA2, ZFR, TMEM132C, LRRC3B, RBM46, LRRC74A, ANGEL1, LMO2, FUT9, KRTAP16-1, TAS2R20, TSNARE1, H2AC14, IL9R, AMN, CPHXL2, GATA3, SPATA16, ANKRD60, CD163L1,
ZNF485, UBE2QL1, CCDC80, PRH1, SMIM10L1, TAS2R14, PLS3, PDSS1, RAB33B, SLC22A10, ZNF14, TRAF3IP2, CEACAM16, ATG5, OR5C1, ASRGL1, KRT73, CA12, GOLGA6L2, CRYAB, ADTRP, KRT71, CD200R1L, RNF14, ACO1,
CHL1, OR2T2, ZNF660, GCM1, CEACAM7, PRKCSH, SCRG1, LIPK, FOS, H2AC12, ISLR2, GPR62, ORMDL3, COPS5, ARPC1B, NOL4L, HMGB1, SLC2A9, FKTN, TM2D3, SLC25A2, IVNS1ABP, CLEC16A, ATP5MGL, SMAP1,
CNNM4, NDUFB10, LRRC49, TMEM126A, AURKAIP1, EXOC6, MRLN, RFESD, MRPL37, GLYCTK, RRP9, AOX1, XAGE1A, GHR, MTERF1, HEXIM2, RFX7, FCN3, TNS1, PHGDH, GRPR, ZNF326, RTL8B, G6PC2, CUBN,
ZNF3, FCER1A, EHD1, CYB5R5, GPX4, TSPAN9, NOPCHAP1, ZBTB10, CHCT1, OR56B4, KRTAP13-3, MSRB2, NIPSNAP2, AP5B1, RALA, CALN1, MYNN, PIK3C3, TAS2R19, ETS2, MYOT, HSD11B1, IRF2BP1, NHS, OR2T11,
CASP1, MYOM3, SLC25A17, GPR152, CCL11, SCAND3, HOXC8, PRAP1, SLC27A2, COL20A1, OR4D10, CD276, NOMO3, NOMO1, SACK1B, PARD3, GAS2L2, GKN2, TANC2, MS4A2, E2F4, RUNDC3A, KRT79, SLC30A3, NFKBID,
PLEKHG5, TVP23B, BPY2C, EIF3E, EMC2, ZNF691, GPAA1, TCHH, AGAP4, TFR2, SYCP2, ARHGEF6, ILDR1, PSD3, EPCIP, TMEM248, ADCK5, TGM1, PLXDC2, TMEM89, CATSPER1, KIF20B, CARD9, ACKR4, MNT,
ACER3, PIGU, MRPL34, CCDC197, KRTAP4-5, ZSCAN5C, WDR24, RXFP4, LCE1F, CLN6, H2AL3, PRR22, CMBL, VPS41, PCSK5, PUDP, SLC22A2, LDB3, APOL6, KLHDC9, PRUNE2, C8B, TECRL, ARSD, ZNF90,
ACVR2A, TOR3A, NDST4, TMEM86A, MLXIPL, BIRC7, KLHDC7B, TCEAL9, PMVK, CCL15, ALDH6A1, LIN52, ORM1, ORM2, SEPTIN2, PRKAB1, TP53, AKR1C1, NPLOC4, COL8A2, ZNF565, LDHC, OR13J1, PSMB7, GALNT14,
NDUFAF1, WDFY1, BRDT, PIK3C2B, BOLA2B, GOLGA6L6, GOLGA6L1, GOLGA6L24, GOLGA6L26, DUSP2, IL3RA, RETN, BTBD19, CNRIP1, RASGEF1B, SSBP4, PMAIP1, GTF2H3, CST4, EIF2B1, XCL1, CA13, RBIS, TLE6, ACYP2,
FLVCR1, FKBP5, CCDC51, TMA7, AKR1B10, SLC19A1, ADAD1, DPF3, KLF17, DSCAM, VPS37A, CNOT7, RITA1, SEC22A, SLC5A3, TRIM26, TNFRSF9, FLG, OR5AN1, PPIP5K2, GIN1, SDR9C7, CORO2A, NSD1, MRPL4,
SYNE2, DCAF8L1, FBXO42, SZRD1, TMEM59, EIF1B, DYNC1I1, RIMBP3B, OR2M7, LRRCC1, ACD, BPY2B, BPY2, CIAO3, APH1A, CCL22, TZMP1, SRP14, TMED3, DHRS9, COL4A5, S100A14, DHDDS, CUX1, ANKFY1,
CNTF, TEX264, MICU1, ACTL7A, HTR2C, IP6K2, YAE1, CX3CR1, SLC2A7, MYL1, LYPD5, ZNF283, TBC1D13, CMTM7, PPIL2, METTL9, GOLGA6L25, ARHGAP8, SPOCK2, PRKCZ, GCHFR, SMTNL2, SEC14L2, TAS2R13, ANKRD28,
TRIM67, ISM2, UBE4A, HSH2D, CLEC3B, NRBP1, ZCCHC18, APOBEC1, PPP1R12B, OR2Z1, ANXA5, MSN, PMP22, SPATA17, HVCN1, MISP, ALG3, EEF1AKMT4, GOLIM4, TEX13B, IFI16, STN1, LPCAT2, KRTAP5-10, SOCS5,
CSTL1, URAD, FMC1-LUC7L2, RUMY2, ALOXE3, PNPLA1, GOLGA8B, GPANK1, MBOAT7, RIPOR1, REPIN1, ZNF775, F3, AHNAK2, PNKD, NECAP1, EFCAB8, PEX14, RBPJL, HUS1, CFLAR, PTPRK, GDPD5, RIMBP2, PDXDC1,
IL10RA, PLEKHF2, ZC2HC1C, THG1L, ARMCX5, KMT2E, SELENON, USP17L30, USP17L21, USP17L28, USP17L22, USP17L23, USP17L20, USP17L5, USP17L29, USP17L26, USP17L27, USP17L24, USP17L25, USP17L19, USP17L17, USP17L15, USP17L13, USP17L12, USP17L11,
USP17L18, TCP11L2, PLXDC1, BIRC6, SYCP2L, FAM236B, CDY1, CDY2A, PDE12, FUBP1, DNAJB4, GIPC2, CYP2B6, UBXN4, FURIN, GIMAP2, MYF5, TMTC1, DOCK2, OR2T5, GOPC, S100A9, PPT1, HOMER2, RAMAC,
CAPN13, CEP19, KRT16, S100A6, DCAF4L2, ZFAND2B, SSX5, SNX27, VPS16, BMP8A, CYP4F12, PTPMT1, CASD1, KLHL12, A4GNT, C1QTNF9, CFAP73, GPA33, SETMAR, LAP3, BTBD8, DRICH1, SNCB, BRSK1, PSD4,
ZNF586, LRRFIP2, TMED9, UGT8, CNGB1, GMDS, STAT5A, ACADM, GGH, GPR31, MMP25, SOX7, HLA-DPA1, NEMF, ZNF598, OSGIN2, DUOX2, DUOXA2, GPR19, GPR26, ASB18, CEP170B, OPRPN, ASNS, FAM174B,
IQSEC3, SPRTN, COQ8B, TFF2, MINDY1, PRUNE1, MTUS1, CREB5, MS4A15, KIAA0825, SLF1, EPHB1, MPHOSPH10, MCEE, NANOGP8, ERVK3-1, GPR37L1, FGF20, LLPH, ACVR2B, TMPRSS11F, NAT8, NUP62CL, NELFE, SKIC2,
DNAAF6, PRDM16, OARD1, FIS1, PRR13, PSPN, SEMA6A, IL36R, PPP1R9B, CHAF1A, VCY, ZNF786, OTOA, MRPL30, MPP7, OR6S1, LCK, DDR1, NUDT14, LIPM, FSTL3, SLC45A1, MGAM2, SLC38A9, ACY3,
EVI2B, KLF15, RPS2, SRPRB, KRABD4, FBXO28, DUS4L, MRPS31, QDPR, KLK10, LSM5, TMEM210, POMGNT2, SDF2, ABHD1, RAB2B, TRIM55, ZNF658, ADARB1, HSPH1, AKT1S1, KLC3, CASP3, MEA1, DUT,
PPP1R3A, NLGN3, FAABTP, SLX4IP, SPRR2E, ING5, KLF18, AGR2, CA9, SLTM, ITIH5, SPA17, SPAAR, ZFYVE1, UBE2Q2, ANO5, MLIP, NHLRC1, ZNF346, UIMC1, RPS27, RAB31, ANGPTL7, SLC35C1, CEMIP2,
TM7SF2, EGLN3, ERVH48-1, EIF2AK2, EIF4EBP2, MRPL45, CSRP1, KLF14, PPBP, OR4N4, OR4N4C, HMGCS2, RNF20, PGAP4, OR6C6, BEST4, POU2F2, F13B, ARHGAP12, ALKBH2, AMOTL1, SCGB2A2, SAYSD1, LRRC55, ZMAT1

Gene list: TP73
tumor protein p73. This gene encodes a member of the p53 family of transcription factors involved in cellular responses to stress and development. It maps to a region on chromosome 1p36 that is frequently deleted in neuroblastoma and other tumors, and thought to contain multiple tumor suppressor genes. The demonstration that this gene is monoallelically expressed (likely from the maternal allele), supports the notion that it is a candidate gene for neuroblastoma. Many transcript variants resulting from alternative splicing and/or use of alternate promoters have been found for this gene, but the biological validity and the full-length nature of some variants have not been determined. [provided by RefSeq, Feb 2011] (NCBI Entrez Gene Database, 7161)
Link: https://ncbi.nlm.nih.gov/gene/7161
